GO term: carnosine metabolic process
Species: Drosophila melanogaster
Database: Gene Ontology annotations
Description: The chemical reactions and pathways involving the dipeptide beta-alanyl-L-histidine (carnosine).
Identifier: GO:0035498
Synonyms: carnosine metabolism
Parent terms: is a amino acid metabolic process; is a carboxylic acid metabolic process
Aspect: biological process
Evidence codes: IBA biological aspect of ancestor; ISS sequence or structural similarity

Genes annotated directly (1):
- CG11596 (uncharacterized protein): involved in, ISS; IBA
